hsa-miR-569
Homo sapiens, Harmonizome dataset MiRTarBase microRNA Targets

microRNA 569. microRNAs (miRNAs) are short (20-24 nt) non-coding RNAs that are involved in post-transcriptional regulation of gene expression in multicellular organisms by affecting both the stability and translation of mRNAs. miRNAs are transcribed by RNA polymerase II as part of capped and polyadenylated primary transcripts (pri-miRNAs) that can be either protein-coding or non-coding. The primary transcript is cleaved by the Drosha ribonuclease III enzyme to produce an approximately 70-nt stem-loop precursor miRNA (pre-miRNA), which is further cleaved by the cytoplasmic Dicer ribonuclease to generate the mature miRNA and antisense miRNA star (miRNA*) products. The mature miRNA is incorporated into a RNA-induced silencing complex (RISC), which recognizes target mRNAs through imperfect base pairing with the miRNA and most commonly results in translational inhibition or destabilization of the target mRNA. The RefSeq represents the predicted microRNA stem-loop. [provided by RefSeq, Sep 2009] (NCBI Entrez Gene Database, 693154)

Link: http://mirtarbase.mbc.nctu.edu.tw/php/detail.php?mirtid=MIRT004827
Set type: microRNA
Association: target gene-microRNA associations from low-throughput or high-throughput microRNA targeting studies
Measurement: association by data aggregation

Genes (1):
- SPI1 (Spi-1 proto-oncogene)
